# Basigin interactions

Organism: Rattus norvegicus
Source: Reactome, Enrichment Map gene sets
Note: members projected from human orthologs

Genes (25):
Itga6, Slc7a10, Slc7a7, Cav1, Spn, Slc16a8, Atp1b3, Ppia, Slc7a5, L1cam, Slc16a3, Slc16a1, Slc3a2, Mag, Atp1b1, Atp1b2, Slc7a11, Slc7a9, Itga3, Bsg, Slc7a6, Mmp1, Ppil2, Slc7a8, Itgb1

Identifier: R-RNO-210991.1
